Organism: Rattus norvegicus
Source: Rat Genome Database disease ontology annotations
Evidence codes: ISO sequence orthology

Genes annotated directly (2):
- Trpm7 (transient receptor potential cation channel, subfamily M, member 7): ISO from ClinVar
- Trpm6 (transient receptor potential cation channel, subfamily M, member 6): ISO from CTD; ISO from OMIM; ISO from ClinVar PMID:12032568

Disease: intestinal hypomagnesemia 1
A hypomagnesemia characterized by very low serum magnesium levels due to defects in intestinal absorption and kidney excretion and secondary hypocalcemia that has material basis in homozygous or compound heterozygous mutations in the TRPM6 gene on chromosome 9q21.
Identifier: DOID:0060883
Synonyms: HOMG1; HSH; hypomagnesemia caused by selective magnesium malabsorption; hypomagnesemia intestinal type 1; hypomagnesemia with secondary hypocalcemia; hypomagnesemic tetany
Parent terms: is a primary hypomagnesemia; is a Hypocalcemia
